# tracheal diverticulum mesenchyme

Organism: Mus musculus
Source: Alliance of Genome Resources curated wild-type expression
Aspect: anatomical structure

Genes expressed here (3):
- Aldh1a2 (aldehyde dehydrogenase family 1, subfamily A2): (TS15, RNA in situ) PMID:10862743
- Fgfr1 (fibroblast growth factor receptor 1): (TS15, RNA in situ) PMID:1315677
- Wwp2 (WW domain containing E3 ubiquitin protein ligase 2): (TS15, RNA in situ) PMID:15328023

Identifier: EMAPA:16741
Parent terms: is a respiratory system mesenchyme; part of tracheal diverticulum
